calcium-dependent phospholipid binding
Xenopus tropicalis, Gene Ontology annotations

Binding to a phospholipid, a class of lipids containing phosphoric acid as a mono- or diester, in the presence of calcium.

Identifier: GO:0005544
Parent terms: is a phospholipid binding
Aspect: molecular function
Evidence codes: IBA biological aspect of ancestor; IEA electronic annotation; ISS sequence or structural similarity

Genes annotated directly (1):
- c2cd5 (C2 calcium-dependent domain containing 5): enables, IEA; ISS; IBA

Genes annotated directly: enables, IEA; IBA (22):
anxa1, anxa1.2, anxa1.3, anxa10, anxa11, anxa13, anxa2, anxa3, anxa4, anxa5, anxa6, anxa7, anxa9, cpne1, cpne2, cpne3, cpne4, cpne5, cpne7, cpne8, cpne9, syt7

Genes annotated directly: enables, IBA (35):
esyt1 esyt2 esyt3 jmjd7-pla2g4b LOC100487148 LOC100493446 LOC100493597 LOC100496796 LOC100497338 LOC101732649 LOC101732711 LOC105945363 LOC116407929 LOC116407959 LOC116407976 LOC116409673 LOC116409817 LOC116411089 pla2g4a pla2g4d pla2g4f syt1 syt10 syt11 syt12
syt13 syt15 syt17 syt2 syt3 syt4 syt5 syt6 syt8 syt9
